microRNA set: N-acetylneuraminate catabolic process (GO:0019262)
Species: Mus musculus
Database: miEAA, GO Annotations indirect mature

microRNAs (2):
mmu-miR-136-5p mmu-miR-223-3p
